regulation of timing of catagen
Mus musculus, Gene Ontology annotations

Any process that modulates the frequency, rate or extent of timing of catagen, the regression phase of the hair cycle.

Identifier: GO:0051794
Parent terms: is a regulation of hair follicle maturation
Regulates: regulates catagen
Child terms with annotated genes: positive regulation of timing of catagen (3); negative regulation of timing of catagen (1)
Aspect: biological process
Evidence codes: IEA electronic annotation; ISO sequence orthology; ISS sequence or structural similarity

Genes annotated directly (1):
- Tgfb2 (transforming growth factor, beta 2): involved in, ISS; IEA; ISO

Further genes annotated to more specific terms (3):
Cdh3, Gal, Msx2
